Organism: Mus musculus
Source: Mouse Genome Informatics, Mammalian Phenotype annotations of single-gene genotypes

Genes whose perturbation gives this phenotype (10):
- Ahr (aryl-hydrocarbon receptor): Ahr<tm1Bra>/Ahr<tm1Bra> PMID:10973493
- Foxm1 (forkhead box M1): Foxm1<tm1.1Rhc>/Foxm1<tm1.1Rhc> PMID:15531365
- G6pc1 (glucose-6-phosphatase catalytic subunit 1): G6pc1<em1Jyc>/G6pc1<em1Jyc> PMID:33359667
- Lipa (lipase A, lysosomal acid type): Lipa<tm1Hodu>/Lipa<tm1Hodu> PMID:9700186
- Mfsd1 (major facilitator superfamily domain containing 1): Mfsd1<tm1a(KOMP)Wtsi>/Mfsd1<tm1a(KOMP)Wtsi> PMID:31661432
- Mpv17 (MpV17 mitochondrial inner membrane protein): Mpv17/Mpv17 PMID:18818194
- Myb (Myb proto-oncogene, transcription factor): Myb<tm1Ssp>/Myb<tm1Ssp> PMID:1709592
- Nr1h4 (nuclear receptor subfamily 1, group H, member 4): Nr1h4<tm1.1Mbj>/Nr1h4<tm1.1Mbj> PMID:23700488
- Pygl (liver glycogen phosphorylase): Pygl<tm1a(KOMP)Wtsi>/Pygl<tm1a(KOMP)Wtsi> PMID:31701076
- Raf1 (Raf1 proto-oncogene, serine/threonine kinase): Raf1<tm1Bacc>/Raf1<tm1Bacc> PMID:11296228

Further genes annotated to more specific terms (68):
Actn4, Acvrl1, Adcy9, Arsg, Atp11a, Brd2, Capza2, Ccr1, Ccr5, Cfap53, Coro1c, Cp, Creld2, Csf1, Ctbs, Cyp11a1, Dbn1, Ehbp1l1, Entpd5, Exoc3l2, Foxo6, Foxp3, Fut8, Gas2l2, Gba1,
Glmp, Gnmt, H13, Hgf, Hgsnat, Hspg2, Jak1, Jarid2, Kifbp, Ltap1, Man2b1, Manba, Map2k4, Med1, Met, Mtf1, Mybphl, Myh10, Naglu, Neu1, Ngfr, Npc1, Nxn, Prkag1, Prrc2b,
Pthlh, Rb1, Rfx5, Rpgrip1l, Rundc1, Setd5, Sh3pxd2a, Slc20a1, Slc25a17, Smg9, Spta1, Ssr2, Tcf7l2, Trim37, Uaca, Xpnpep1, Zdhhc13, Zmynd11

Phenotype: abnormal liver sinusoid morphology
any structural anomaly of the hepatic distensible vascular blood channels lined with highly fenestrated endothelial cells that function to exchange fluids, nutrients, proteins and wastes
Identifier: MP:0008989
Synonyms: abnormal hepatic sinusoid morphology
Parent terms: is a abnormal liver lobule morphology; is a abnormal liver vasculature morphology
Child terms with annotated genes: dilated liver sinusoidal space (47); abnormal Kupffer cell morphology (21); abnormal liver sinusoidal endothelial cell morphology (4)
